# ubiquitin ligase complex

Organism: Xenopus tropicalis
Source: Gene Ontology annotations
Aspect: cellular component
Evidence codes: IBA biological aspect of ancestor; IEA electronic annotation; ISS sequence or structural similarity

A protein complex that includes a ubiquitin-protein ligase and enables ubiquitin protein ligase activity. The complex also contains other proteins that may confer substrate specificity on the complex.

Genes annotated directly (2):
- rnf168 (ring finger protein 168, E3 ubiquitin protein ligase): part of, ISS; IEA
- rmnd5a (required for meiotic nuclear division 5 homolog A): part of, ISS

Genes annotated directly: part of, IEA; IBA (4):
- rnf2 (ring finger protein 2)
- rnf11 (ring finger protein 11)
- rnf8 (ring finger protein 8, E3 ubiquitin protein ligase)
- ring1 (ring finger protein 1)

Genes annotated directly: part of, IEA (4):
- elob (elongin B)
- eloc (elongin C)
- ube4a (ubiquitination factor E4A)
- ube4b (ubiquitination factor E4B)

Genes annotated directly: part of, IBA (29):
rnf14.4 rnf14.3 traf7 mgme1 ubr1 ube3d fem1c dcun1d3 ankrd29 dcun1d5 abtb1 arih2 dcun1d1 asb1 dcun1d2 rnf19a ubac1 ubr2 fem1b rnf144a amfr rnf144b arih1 rnf14.5 rnf11.2
rnf217 ubr3 rnf19b rnf14.2

Further genes annotated to more specific terms (171):
ambra1, anapc1, anapc10, anapc11, anapc13, anapc13.2, anapc15, anapc16, anapc2, anapc4, anapc5, anapc7, appbp2, armc8, bard1, bmi1, brca1, btrc, cacybp, cbx2, cbx4, cbx6, cbx7, cbx8, ccnf,
cdc16, cdc20, cdc20b, cdc23, cdc26, cdc27, cks1b, crbn, cul1, cul2, cul3, cul4a, cul4b, cul5, cul9, dcaf1, dcaf10, dcaf11, dcaf12, dcaf13, dcaf15, dcaf17, dcaf4, dcaf5, dcaf6,
dcaf8, dda1, ddb2, det1, dtl, enc1, enc1.2, ercc8, fbxl15, fbxl16, fbxl20, fbxl5, fbxl7, fbxo15, fbxo2, fbxo25, fbxo27, fbxo31, fbxo32, fbxo4, fbxo42, fbxo44, fbxo45, fbxo9, fbxw4,
fbxw5, fzr1, gan, gid4, ipp, kbtbd12, kbtbd2, kbtbd3, kbtbd7, kbtbd8, kctd10, kctd17, kctd2, kctd5, keap1, klhl10, klhl11, klhl13, klhl15, klhl18, klhl2, klhl21, klhl22, klhl23, klhl24,
klhl25, klhl26, klhl28, klhl29, klhl30, klhl32, klhl35, klhl36, klhl38, klhl4, klhl40, klhl41, klhl5, klhl6, klhl7, klhl8, LOC100489862, LOC100492437, LOC100494013, LOC100496167, LOC100496285, LOC100497319, LOC101730219, LOC108644504, LOC108645757,
LOC116406484, LOC116408778, LOC116408780, loxl2, lrrc58, lztr1, mad2l2, maea, nccrp1, pcgf1, pcgf2, pcgf3, pcgf5, pcgf6, phc1, phc2, phc3, rad18, rbck1, rbx1, rnf20, rnf31, rnf40, rnf7, skp1,
skp2, spop, spsb1, spsb3, spsb4, syngr2, tmem183a, tnfaip1, trpc4ap, ube2a, ube2b, ube2s, ube2u, wdtc1, XB5919442, zer1, zswim4, zswim5, zswim6, zswim8, zyg11b

Identifier: GO:0000151
Parent terms: is a intracellular protein-containing complex; is a transferase complex
Child terms with annotated genes: nuclear ubiquitin ligase complex (44); cytoplasmic ubiquitin ligase complex (1); cullin-RING ubiquitin ligase complex (144); HULC complex (5); GID complex (4); LUBAC complex (2); Rad6-Rad18 complex (1)
